Organism: Homo sapiens
Source: Harmonizome dataset GAD Gene-Disease Associations
Set type: disease
Association: gene-disease associations curated from genetic association studies
Measurement: genetic association by data aggregation from genome-wide association and other genetic association studies

Genes (14):
CDH12, DMD, DPYSL3, ETV1, FAT3, GALNT17, HIP1, MIR99AHG, NALF1, PAK1, PRKCB, PTPRO, SLC24A4, TRPC4

Gene list: audiometry, pure-tone
disease cluster belonging to disease group other (Genetic Association Database)
